Organism: Candidozyma auris
Source: Gene Ontology annotations
Aspect: biological process
Evidence codes: IEA electronic annotation

Genes annotated directly (1):
- B9J08_005071: acts upstream of or within, IEA

GO term: negative regulation of L-leucine import across plasma membrane
Any process that stops, prevents or reduces the frequency, rate or extent of L-leucine import across plasma membrane.
Identifier: GO:1905533
Synonyms: down regulation of L-leucine import into cell; down-regulation of L-leucine import into cell; downregulation of L-leucine import into cell; negative regulation of L-leucine import into cell
Parent terms: is a negative regulation of organic acid transport; is a negative regulation of transmembrane transport; is a negative regulation of amino acid transport; is a regulation of L-leucine import across plasma membrane
Regulates: negatively regulates L-leucine import across plasma membrane
